# OXCARBAZEPINE

Organism: Homo sapiens
Source: DSigDB
Evidence: text mining of abstracts

Genes named with it (7):
- BBS9 (Bardet-Biedl syndrome 9): PMID 20113739, 22258044, 24549964, 20401721, 23507454, 21840666
- CDT1 (chromatin licensing and DNA replication factor 1): PMID 22372629, 22372629, 21799461, 21692796, 21692796, 21692796
- CYP2C8 (cytochrome P450 family 2 subfamily C member 8): PMID 20719908, 22641027, 22641027, 22938167, 22422635, 22422635
- CYREN (cell cycle regulator of NHEJ): PMID 24912658, 21493636, 23235410, 23248042, 20869920
- DDR2 (discoidin domain receptor tyrosine kinase 2): PMID 22834980, 23473877, 21777511, 22735246, 24052056
- INS (insulin): PMID 23829937, 21169036, 22818943, 24496695, 21162913, 21703891
- TNFRSF14 (TNF receptor superfamily member 14): PMID 20712131, 22972535, 20117917, 23551463, 20692123, 23623701
